Organism: Homo sapiens
Source: Harmonizome dataset DISEASES Text-mining Gene-Disease Association Evidence Scores
Set type: disease
Association: gene-disease associations from automated text-mining of biomedical literature
Measurement: association by text-mining

Genes (72):
AFP GPHN SYP CD5 CD7 SMUG1 CD33 AMPH NCAM1 SALL4 ENO2 B3GAT1 EPHA7 PTH HOXA5 SLC5A7 TGM2 NAA10 GABARAP NUTM1 CD34 POMC BCL11A BRD4 DCLK3
NAPSA CHGA TXNL1 KRT7 FUT4 CD2 HDAC4 ITGB3 CHL1 REL KRT5 NCOA2 SLC6A7 PDGFRA CEACAM6 CRX CD79A PAX5 CD68 GPR15 DSG3 DAPK1 ALPG ALPP ALPL
FIP1L1 BCL6 SSTR2 TG GAD2 CSF3 MEN1 AMACR PAX2 PGRMC1 LARS1 PDLIM7 CALCA PAX8 CD4 SST SDHD SDHB IL7R JAK2 MMP9 CCND1

Gene list: mediastinal cancer
A thoracic cancer that is located_in the mediastinum. (Human Disease Ontology, DOID_5559)
